GO term: LUBAC complex
Species: Drosophila melanogaster
Database: Gene Ontology annotations
Description: A ubiquitin ligase complex that catalyzes linear head-to-tail polyubiquitin conjugation on its targets. In human the complex consists of RBCK1, RNF31 and SHARPIN, and has an MW of approximately 600 kDa, suggesting a heteromultimeric assembly of its subunits. LUBAC stands for Linear Ubiquitin Chain Assembly Complex.
Identifier: GO:0071797
Parent terms: is a ubiquitin ligase complex
Aspect: cellular component
Evidence codes: IEA electronic annotation

Genes annotated directly (1):
- LUBEL (Linear Ubiquitin E3 ligase): part of, IEA
